ZNF280D (zinc finger protein 280D) (part 2 of 2)
Homo sapiens, GTRD 20.06

Method: at least one ChIP-seq meta-cluster of the factor in the promoter, -1000 to +100 bp from the transcription start site

Bound genes, continued:
LCMT1, LCMT1-AS1, LCMT2, LCORL, LDAH, LDHA, LDLR, LEMD2, LEMD3, LENG8, LENG8-AS1, LENG9, LEO1, LETMD1, LFNG, LGALS4, LGI4, LGR5, LGR6, LIAS, LIAT1, LIG1, LIMA1, LIN37, LIN54,
LIN7C, LINC-PINT, LINC00112, LINC00240, LINC00339, LINC00467, LINC00479, LINC00513, LINC00543, LINC00612, LINC00652, LINC00680, LINC00857, LINC00869, LINC00886, LINC00933, LINC00941, LINC01133, LINC01275, LINC01278, LINC01347, LINC01409, LINC01559, LINC01635, LINC01778,
LINC01843, LINC01844, LINC01852, LINC02026, LINC02029, LINC02166, LINC02253, LINC02331, LINC02453, LINC02458, LINC02541, LINC02709, LINC02747, LINC02756, LINC02777, LINC02851, LINC02889, LINC02901, LINC02953, LINC03009, LINC03011, LINC03014, LINC03015, LINC03040, LINC03065,
LINC03146, LIPE, LIPT1, LIX1L-AS1, LLPH, LLPH-DT, LMAN2, LMAN2L, LMBR1, LMBRD1, LMBRD2, LMF2, LMNTD2, LMO7, LMTK3, LNP1, LNPEP, LNX2, LOC100129589, LOC100288637, LOC100422399, LOC100506235, LOC100507250, LOC100652758, LOC100996437,
LOC101927572, LOC101927609, LOC101927702, LOC101927769, LOC101928450, LOC101929609, LOC101929657, LOC105274304, LOC105369167, LOC105369908, LOC105370103, LOC105370532, LOC105370777, LOC105371006, LOC105371240, LOC105371430, LOC105371773, LOC105372165, LOC105372295, LOC105372480, LOC105372710, LOC107984643, LOC122526780, LOC124900275, LOC124900339,
LOC124900562, LOC124901355, LOC124901405, LOC124902108, LOC124902280, LOC124902453, LOC124902629, LOC124902769, LOC124903667, LOC124903956, LOC124904795, LOC127814295, LOC388282, LOC645967, LOC93429, LOH12CR2, LONP1, LONP2, LPAR5, LPIN3, LPXN, LRBA, LRCH4, LRIG2, LRIG2-DT,
LRP1, LRP10, LRP3, LRP4-AS1, LRP6, LRPPRC, LRR1, LRRC1, LRRC14, LRRC28, LRRC37A5P, LRRC40, LRRC41, LRRC45, LRRC46, LRRC47, LRRC51, LRRC58, LRRC8A, LRRC8B, LSG1, LSM1, LSM14A, LSM4, LSM5,
LSR, LTA4H, LTAP1, LTB4R2, LTBP1, LTBR, LTN1, LTV1, LUC7L, LUC7L2, LURAP1L-AS1, LYAR, LYPD5, LYPLA2, LYPLAL1, LYPLAL1-DT, LYRM1, LYRM2, LYRM4, LYRM7, LYSMD1, LYSMD3, LYSMD4, LZIC, LZTFL1,
LZTS3, MACC1, MACO1, MAD2L1, MAD2L1BP, MADD, MAF1, MAGOH, MAGOH-DT, MAGOHB, MAIP1, MALSU1, MAML1, MAML3, MAMSTR, MAN1B1, MAN1B1-DT, MAN2A1, MANBAL, MANF, MAP1A, MAP2K1, MAP2K3, MAP2K4P1, MAP2K7,
MAP3K11, MAP3K12, MAP3K13, MAP3K5, MAP3K7, MAP3K8, MAP4K1, MAP4K3, MAPDA, MAPK7, MAPK9, MAPK9-DT, MAPKAPK5, MAPKAPK5-AS1, MAPKBP1, MAPT, MARCHF5, MARCHF7, MARCHF9, MARCOL, MARF1, MARK2, MARS1, MASTL, MAT2A,
MATCAP2, MATN1, MAU2, MAX, MAZ, MBD1, MBD4, MBD5, MBD6, MBLAC1, MBOAT2, MBTD1, MBTPS2, MCCC1, MCCC2, MCF2L, MCFD2, MCM10, MCM3, MCM3AP, MCM5, MCM7, MCM8, MCM9, MCMBP,
MCOLN1, MCRIP2, MCRS1, MCTS1, MCTS2, MDC1, MDH1, MDH1B, MDH2, MDM2, MDM4, ME3, MEA1, MED1, MED11, MED15, MED18, MED21, MED22, MED23, MED24, MED26, MED31, MED4, MED6,
MED8, MEF2C-AS1, MEGF8, MEIS1, MEMO1, MEN1, MEPCE, MESD, MET, METAP2, METTL1, METTL13, METTL14, METTL14-DT, METTL15, METTL16, METTL17, METTL18, METTL21A, METTL23, METTL25, METTL25B, METTL26, METTL2A, METTL2B,
METTL3, METTL4, METTL8, MFAP1, MFAP3, MFF, MFF-DT, MFN1, MFN2, MFSD1, MFSD11, MFSD12, MFSD6, MGAT1, MGAT2, MGAT4B, MGAT5, MGME1, MGRN1, MGST1, MIA2, MIA2-AS1, MIA3, MIB1, MICA,
MICAL3, MICOS10, MICOS10-DT, MICOS13, MICU1, MICU2, MIEF1, MIEF2, MIGA1, MIGA2, MIMS1, MINCR, MINDY1, MINDY2, MINDY2-DT, MIPEP, MIPEPP3, MIR1289-1, MIR191, MIR194-1, MIR194-2HG, MIR2113HG, MIR22HG, MIR3124, MIR3143,
MIR3181, MIR3199-2, MIR3613, MIR3912, MIR3913-1, MIR4512, MIR4519, MIR4638, MIR4665, MIR4697HG, MIR4708, MIR4716, MIR4727, MIR4734, MIR4754, MIR4783, MIR4999, MIR5091, MIR5188, MIR548AL, MIR548AW, MIR638, MIR6737, MIR6781, MIR6790,
MIR6853, MIR762HG, MIR8059, MIR933, MIRLET7I, MIRLET7IHG, MIS18BP1, MISFA, MISP, MITD1, MKKS, MKLN1-AS, MKNK1, MKRN1, MKRN2, MKS1, MLEC, MLF2, MLKL, MLLT10, MLLT3, MMACHC, MMP15, MMS22L, MMUT,
MNAT1, MNS1, MNT, MNX1, MOB4, MOCS3, MOGAT3, MON1B, MORC2, MORF4L1, MORF4L2, MORN2, MOV10, MPC1, MPC2, MPDU1, MPDU1-AS1, MPHOSPH8, MPHOSPH9, MPI, MPIG6B, MPLKIP, MPND, MPV17, MPV17L2,
MPZL3, MRE11, MRFAP1L1, MRM3, MRNIP, MROH8, MRPL1, MRPL10, MRPL11, MRPL12, MRPL13, MRPL16, MRPL18, MRPL19, MRPL2, MRPL20, MRPL22, MRPL24, MRPL27, MRPL3, MRPL30, MRPL32, MRPL33, MRPL37, MRPL38,
MRPL39, MRPL4, MRPL42, MRPL44, MRPL45, MRPL46, MRPL47, MRPL48, MRPL49, MRPL50, MRPL53, MRPL54, MRPL55, MRPL9, MRPS10, MRPS11, MRPS12, MRPS14, MRPS16, MRPS17, MRPS18A, MRPS18B, MRPS18C, MRPS24, MRPS25,
MRPS27, MRPS28, MRPS30, MRPS30-DT, MRPS31, MRPS31P5, MRPS33, MRPS35, MRPS7, MRRF, MRS2, MRTFA, MRTO4, MSANTD2, MSANTD2-AS1, MSANTD4, MSH2, MSH5, MSI2, MSL2, MSL3P1, MST1, MT1X, MTBP, MTERF1,
MTERF3, MTF1, MTF2, MTFR1L, MTFR2, MTHFD1, MTHFD2L, MTHFR, MTIF2, MTIF3, MTMR14, MTMR9, MTO1, MTOR, MTPN, MTR, MTRES1, MTRF1, MTRFR, MTRR, MTTP, MTX1, MUL1, MUS81, MVB12A,
MVK, MVP, MXD3, MXI1, MYBPC1, MYC, MYCL, MYDGF, MYG1, MYL12-AS1, MYL12A, MYL12B, MYL6, MYL6B, MYO15B, MYO19, MYO1E, MYOF, MZT1, MZT2A, MZT2B, N4BP1, N4BP2, N4BP2L2, NAA20,
NAA25, NAA30, NAA80, NAALADL2, NABP2, NACA, NACA4P, NADK, NADK2, NAF1, NAGA, NAGK, NAGPA, NAMPT, NAMPT-AS1, NAPA, NAPB, NAPEPLD, NAPG, NAPRT, NARS1, NARS2, NASP, NAT10, NAXD,
NBEAL1, NBN, NBPF1, NCAPD3, NCAPG, NCAPH2, NCBP1, NCBP2, NCBP2AS2, NCK1, NCK1-DT, NCKAP5L, NCLN, NCOA4, NCOR2, NCSTN, NDC1, NDC80, NDE1, NDFIP2, NDRG1, NDUFA11, NDUFA12, NDUFA13, NDUFA2,
NDUFA3, NDUFA5, NDUFA6, NDUFA6-DT, NDUFA7, NDUFA9, NDUFAF1, NDUFAF3, NDUFAF5, NDUFAF8, NDUFB1, NDUFB2, NDUFB3, NDUFB5, NDUFB6, NDUFB7, NDUFB9, NDUFC2, NDUFC2-KCTD14, NDUFS1, NDUFS2, NDUFS3, NDUFS4, NDUFS5, NDUFS7,
NDUFV1, NDUFV1-DT, NDUFV2-AS1, NDUFV3, NECAP1, NECAP2, NEDD1, NEDD4, NEDD8, NEDD8-MDP1, NEK1, NEK11, NEK4, NEK9, NELFA, NELFE, NEMF, NET1, NEURL4, NF2, NFATC2IP, NFATC3, NFATC4, NFE2L1, NFE2L1-DT,
NFE2L2, NFIA, NFKBIB, NFKBID, NFKBIL1, NFKBIZ, NFS1, NFX1, NFYC, NGDN, NGLY1, NGRN, NHEJ1, NHP2, NIBAN2, NICN1, NIF3L1, NIP7, NIPA1, NIPAL3, NIPSNAP2, NKAP, NKAPD1, NKAPP1, NKIRAS1,
NKTR, NLRC5, NLRX1, NME1, NME1-NME2, NME7, NMNAT1, NMRAL1, NMT1, NOAZFP, NOL10, NOL11, NOL12, NOL6, NOL7, NOL8, NOLC1, NONO, NOP10, NOP14, NOP16, NOP2, NOP53, NOP58, NOP9,
NORAD, NOSIP, NPC1, NPM1, NPM3, NPRL2, NQO2, NR1H2, NR1H3, NR2C1, NR2F2, NR3C1, NR4A1, NRAS, NRBF2, NRDE2, NRP1, NRSN2-AS1, NSA2, NSDHL, NSMCE1, NSMCE1-DT, NSRP1, NSUN4, NSUN6,
NT5C3A, NTAN1, NTHL1, NUAK2, NUBP1, NUBP2, NUBPL, NUCB1, NUCB2, NUCKS1, NUDC, NUDCD1, NUDCD3, NUDT13, NUDT16, NUDT16-DT, NUDT19, NUDT21, NUDT5, NUDT6, NUDT9, NUF2, NUFIP1, NUFIP2, NUMA1,
NUP107, NUP133, NUP153, NUP155, NUP205, NUP214, NUP35, NUP42, NUP43, NUP58, NUP62, NUP85, NUP93, NUP93-DT, NUS1, NUTF2, NUTM1, NXN, NXT1, NXT2, OAZ2, OAZ3, OBI1, OCEL1, OCIAD1,
ODAD1, ODAD3, ODAD4, ODF2L, ODR4, OGDH, OGFOD1, OGT, OPA1, OPA3, OR7E101P, OR7E111P, ORC1, ORC2, ORC3, ORC4, ORMDL3, OS9, OSBP, OSBPL10, OSBPL11, OSBPL3, OSBPL8, OSCAR, OSCP1,
OSGEP, OSGEPL1, OSGEPL1-AS1, OSTC, OTUB1, OTUD7A, OTUD7B, OTULIN, OTULIN-DT, OXA1L, OXA1L-DT, OXCT1, OXNAD1, OXR1, OXSM, OXSR1, P2RY1, P4HB, PA2G4, PAAF1, PABIR1, PABPN1, PACRGL, PACSIN3, PAFAH1B2,
PAFAH1B3, PAFAH2, PAIP1, PAIP2, PAK1, PAK1IP1, PALB2, PAN2, PANK3, PAPOLG, PARAIL, PARD6A, PARG, PARK7, PARL, PARN, PARP11, PARP3, PARP6, PARS2, PATL1, PATL1-DT, PAXBP1, PBRM1, PBX3,
PC, PCBP1, PCBP1-AS1, PCBP2, PCBP4, PCCA, PCDH1, PCF11, PCIF1, PCK2, PCLAF, PCM1, PCMT1, PCNA, PCNX3, PCNX4, PCNX4-DT, PCSK4, PCSK5, PCSK9, PCYT1A, PDAP1, PDCD4, PDCD6, PDCD6IP,
PDCD7, PDCL3, PDE6D, PDE7A, PDE8A, PDHB, PDHX, PDIA4, PDIK1L, PDK1, PDXDC1, PEAK1, PEF1, PELATON, PELI1, PELP1, PELP1-DT, PEMT, PER1, PES1, PET100, PEX1, PEX11B, PEX12, PEX13,
PEX14, PEX16, PEX26, PEX3, PEX39, PEX7, PFAS, PFDN4, PFDN5, PFDN6, PFKFB2, PFKM, PGAM5, PGAP1, PGAP3, PGAP4, PGBD4, PGGT1B, PGK1, PGM2L1, PHACTR4, PHAF1, PHAX, PHB1, PHB2,
PHF1, PHF12, PHF13, PHF20, PHF23, PHF3, PHF6, PHF8, PHGR1, PHLDA1, PHLPP1, PHPT1, PHRF1, PHYHIP, PIBF1, PICK1, PIDD1, PIGB, PIGBOS1, PIGC, PIGF, PIGG, PIGK, PIGL, PIGN,
PIGO, PIGO-AS1, PIGT, PIGU, PIGV, PIGW, PIH1D1, PIH1D2, PIK3C2B, PIK3C3, PIK3R4, PIKFYVE, PIM1, PIN1, PIN1-DT, PIN4, PINX1, PIP4K2B, PIP4P1, PIP5K1B, PIPOX, PISD, PITPNB, PIWIL2, PIWIL4,
PKIB, PKM, PKN2, PKNOX1, PKP2, PKP4, PKP4-AS1, PLA2G15, PLA2G6, PLAA, PLAC8, PLAC9, PLAGL1, PLBD1, PLBD1-AS1, PLBD2, PLCE1, PLCXD1, PLD3, PLEKHA5, PLEKHA6, PLEKHA8, PLEKHG5, PLEKHH3, PLEKHJ1,
PLEKHM3, PLK3, PLK4, PLOD3, PLPBP, PLS1, PLSCR4, PMF1, PMF1-BGLAP, PMPCA, PMPCB, PMS2, PMS2P3, PMS2P4, PNISR, PNO1, PNP, PNPLA4, PNPLA6, PNPLA8, PNPO, PNPT1, POC1A, POC5, POGLUT2,
POLA2, POLB, POLD3, POLDIP2, POLE3, POLG, POLG-DT, POLH, POLL, POLM, POLR1A, POLR1C, POLR1E, POLR1F, POLR1G, POLR2B, POLR2C, POLR2E, POLR2F, POLR2G, POLR2K, POLR2M, POLR3A, POLR3B, POLR3C,
POLR3F, POM121, POMP, POMT2, POP5, POP7, POT1, POU6F1, PPA2, PPCDC, PPFIA3, PPFIA4, PPFIBP1, PPIB, PPIL2, PPIL3, PPIL4, PPIP5K2, PPM1A, PPM1F, PPM1L, PPME1, PPOX, PPP1CB, PPP1R10,
PPP1R11, PPP1R12B, PPP1R12C, PPP1R13L, PPP1R14B, PPP1R14B-AS1, PPP1R16A, PPP1R18, PPP1R1B, PPP1R21, PPP1R35, PPP1R35-AS1, PPP1R37, PPP1R3D, PPP1R8, PPP2R1A, PPP2R5A, PPP2R5B, PPP2R5E, PPP3CA, PPP3CA-DT, PPP4R3B, PPP4R3B-DT, PPP5D1P, PPP6C,
PPP6R1, PPRC1, PPWD1, PRAG1, PRANCR, PRC1, PRDM1, PRDM4, PRDX1, PRECSIT, PREPL, PRH1, PRH1-PRR4, PRIM2, PRKAB1, PRKAB1-AS1, PRKAR1A, PRKCI, PRKCSH, PRKG1-AS1, PRKRIP1, PRMT3, PRMT5, PRMT5-DT, PRMT9,
PROSER3, PRP4K, PRPF18, PRPF3, PRPF31, PRPF38A, PRPF38B, PRPF39-DT, PRPF4, PRPF40B, PRPF6, PRPF8, PRPSAP1, PRR13, PRR14, PRR15, PRR15L, PRR3, PRR4, PRR5L, PRRC1, PRRC2A, PRRC2C, PRRG2, PRSS16,
PRUNE1, PSAP, PSEN1, PSIP1, PSMA1, PSMA2, PSMA3-AS1, PSMA4, PSMA6, PSMB1, PSMB3, PSMB4, PSMB5, PSMB6, PSMB7, PSMC1, PSMC2, PSMC4, PSMC5, PSMC6, PSMD1, PSMD10, PSMD13, PSMD14, PSMD14-DT,
PSMD2, PSMD3, PSMD4, PSMD7, PSMD7-DT, PSMD8, PSMD9, PSME2, PSME2P3, PSME3, PSME3IP1, PSMF1, PSMG2, PSMG4, PSORS1C1, PSPH, PSRC1, PSTK, PTBP1, PTCD1, PTCD2, PTCD3, PTCH1, PTDSS2, PTGES3,
PTGES3L, PTGES3L-AARSD1, PTK2B, PTMA, PTOV1, PTP4A2, PTPA, PTPDC1, PTPN12, PTPN13, PTPN21, PTPN4, PTPN6, PTPRA, PTPRE, PTPRG, PTPRO, PTRH1, PTRH2, PTRHD1, PTS, PUM1, PUM3, PURB, PUS10,
PVT1, PWP1, PWWP3A, PYGB, PYM1, PYROXD2, QARS1, QPCTL, QRICH1, QRSL1, QTRT1, QTRT2, R3HCC1L, R3HDM1, R3HDML-AS1, RAB10, RAB11A, RAB11B, RAB11B-AS1, RAB11FIP3, RAB18, RAB1A, RAB1B, RAB25, RAB27A,
RAB28, RAB29, RAB2B, RAB30, RAB30-DT, RAB3GAP1, RAB5A, RAB5C, RAB5IF, RAB6A, RAB7A, RAB8B, RABGEF1, RABGGTA, RABIF, RACK1, RAD17, RAD18, RAD51, RAD51AP1, RAD51B, RAD51C, RAD51D, RAD9A, RAD9B,
RAET1L, RAG1, RALA, RALBP1, RALGAPA2, RALGAPB, RALGPS1, RAMAC, RANBP10, RANBP2, RANBP6, RAP1B, RAP1GDS1, RAPGEF3, RARS1, RARS2, RASSF7, RB1CC1, RBAK, RBAK-RBAKDN, RBBP4, RBBP5, RBBP8, RBBP8NL, RBBP9,
RBKS, RBL1, RBM12, RBM12B, RBM12B-DT, RBM14, RBM14-RBM4, RBM15, RBM18, RBM19, RBM23, RBM25, RBM26, RBM26-AS1, RBM27, RBM27-POU4F3, RBM28, RBM3, RBM33, RBM33-DT, RBM34, RBM39, RBM4, RBM41, RBM42,
RBM45, RBM47, RBM48, RBM4B, RBM6, RBM7, RBM8A, RBMX, RBMXL1, RBPJ, RC3H2, RCAN1, RCBTB2, RCC1L, RCCD1, RCHY1, RDH10, RDH10-AS1, RDH11, RDH14, RDM1, RDM1P5, RECQL, RECQL5, REEP6,
RELCH, REPIN1, REXO2, REXO4, RFC1, RFC2, RFC3, RFC4, RFT1, RFX1, RGMB, RGMB-AS1, RGS5, RGS9, RHBDD2, RHBDD3, RHCE, RHEB, RHEBL1, RHOA, RHOC, RIC8B, RIF1, RIMKLB, RINT1,
RIOK1, RIOK2, RIPK2, RITA1, RLF, RMDN1, RN7SK, RN7SKP114, RN7SKP134, RN7SKP140, RN7SKP192, RN7SKP193, RN7SL1, RN7SL2, RN7SL346P, RN7SL521P, RN7SL525P, RN7SL832P, RNA5SP146, RNA5SP21, RNA5SP399, RNASEH1, RNASEH1-DT, RNASEH2A, RNASEH2C,
RNASEK, RNASEK-C17orf49, RNF10, RNF113A, RNF115, RNF121, RNF123, RNF125, RNF13, RNF139, RNF139-DT, RNF167, RNF185, RNF187, RNF20, RNF216P1, RNF220, RNF24, RNF25, RNF31, RNF34, RNF4, RNF40, RNF43, RNF7,
RNFT1, RNFT1-DT, RNFT2, RNH1, RNMT, RNPS1, RNU11, RNU2-2, RNU4-2, RNU4-71P, RNU5A-1, RNU5B-1, RNU6-107P, RNU6-1276P, RNU6-1301P, RNU6-863P, RNU6-92P, RNU6ATAC, RNU7-27P, RNVU1-14, RNVU1-6, RO60, RPA2, RPA3, RPAP1,
RPAP2, RPF1, RPF2, RPGR, RPGRIP1L, RPH3AL, RPIA, RPL11, RPL13A, RPL14, RPL15, RPL17, RPL17-C18orf32, RPL18, RPL18A, RPL19, RPL22, RPL22L1, RPL23, RPL23A, RPL23AP79, RPL24, RPL26, RPL26L1, RPL26L1-AS1,
RPL27A, RPL28, RPL29, RPL3, RPL31, RPL32P3, RPL34, RPL34-DT, RPL35, RPL36, RPL36AL, RPL37, RPL38, RPL39L, RPL41, RPL5, RPL6, RPL7, RPL7A, RPL7L1, RPL9, RPLP1, RPLP2, RPN1, RPN2,
RPP14, RPP30, RPP40, RPRD1A, RPRD1B, RPS11, RPS14, RPS15, RPS15A, RPS16, RPS17, RPS19, RPS19BP1, RPS2, RPS20, RPS23, RPS24, RPS25, RPS26, RPS27, RPS27A, RPS27L, RPS28, RPS29, RPS3,
RPS3A, RPS4Y1, RPS5, RPS6, RPS6KA5, RPS6KB1, RPS6KB2, RPS7, RPS8, RPS9, RPSAP31, RPTOR, RPUSD2, RPUSD3, RRAGA, RRAS, RRM1, RRN3, RRN3P1, RRP12, RRP15, RRP9, RSBN1, RSL1D1, RSPRY1,
RSRC1, RSRC2, RSRP1, RSU1, RTEL1, RTEL1-TNFRSF6B, RTF1, RTF2, RTL10, RTN4, RTN4IP1, RTRAF, RTTN, RUFY1, RUVBL2, RWDD1, RXRB, S100A10, S100A16, S100A2, S100A4, S100A6, S100PBP, SAAL1, SAC3D1,
SACK1B, SACM1L, SAFB, SAFB2, SAMD12, SAMD13, SAMD4B, SAMM50, SAMTOR, SAP18, SAP30, SAP30-DT, SAP30BP, SAP30BP-AS1, SAR1A, SAR1B, SARS2, SART1, SASS6, SAT1, SAT1-DT, SAT2, SATB1, SBNO1, SC5D,
SCAF1, SCAF11, SCAMP1, SCAMP2, SCAMP3, SCARB1, SCARB2, SCARNA16, SCARNA2, SCFD1, SCFD2, SCML1, SCN5A, SCNN1A, SCO1, SCRN3, SCYL2, SCYL3, SDCCAG8, SDE2, SDF2, SDHD, SEC11A, SEC11C, SEC14L1,
SEC14L5, SEC22A, SEC22B, SEC22C, SEC23A, SEC23IP, SEC24C, SEC31A, SEC61A1, SEC61B, SEC61G, SEC61G-DT, SECISBP2, SECISBP2L, SEL1L, SELENOF, SELENOH, SELENOI, SELENOK, SELENOP, SELENOW, SEM1, SEMA3B, SEMA3C, SEMA4B,
SEMA6A, SENP1, SENP2, SEPSECS, SEPTIN2, SEPTIN7, SEPTIN7-DT, SEPTIN7P13, SEPTIN7P2, SEPTIN8, SERAC1, SERINC1, SERINC3, SERINC5, SERP1, SERTAD2, SERTAD3, SERTAD3-AS1, SESN1, SETD1A, SETD3, SETD5, SETD9, SETDB1, SETDB2,
SETMAR, SF1, SF3A2, SF3A3, SF3B1, SF3B4, SF3B5, SF3B6, SFR1, SFSWAP, SFT2D3, SFXN2, SGF29, SGO2, SGPP1, SGSM1, SGSM2, SH2B1, SH2B3, SH2D5, SH2D6, SH3BGRL2, SH3BP5L, SH3D19, SH3RF2,
SH3YL1, SHARPIN, SHBG, SHC1, SHC4, SHISA5, SHLD1, SHMT2, SHPK, SHPRH, SHROOM3, SIAE, SIDT2, SIKE1, SIM2, SIPA1L3, SIRT2, SIRT3, SIRT4, SIRT6, SKA3, SKAP2, SKIC2, SKIC3, SKIC8,
SKIDA1, SKP1, SKP2, SLBP, SLC11A2, SLC12A6, SLC12A9, SLC15A4, SLC16A1, SLC16A5, SLC17A5, SLC18B1, SLC19A2, SLC1A5, SLC22A5, SLC24A1, SLC25A1, SLC25A11, SLC25A12, SLC25A17, SLC25A19, SLC25A21, SLC25A23, SLC25A26, SLC25A27,
SLC25A28, SLC25A3, SLC25A32, SLC25A36, SLC25A38, SLC25A40, SLC25A42, SLC25A44, SLC25A51, SLC25A53, SLC27A5, SLC28A2-AS1, SLC30A5, SLC30A6, SLC30A6-DT, SLC30A9, SLC31A1, SLC33A1, SLC35A1, SLC35A2, SLC35A3, SLC35A4, SLC35B1, SLC35B3, SLC35B4,
SLC35E1, SLC35F3, SLC36A1, SLC37A4, SLC38A10, SLC38A4-AS1, SLC38A6, SLC38A7, SLC38A9, SLC39A1, SLC39A10, SLC39A13, SLC39A3, SLC39A7, SLC39A9, SLC44A1, SLC45A4, SLC4A1AP, SLC4A2, SLC52A3, SLC5A6, SLC60A1, SLC60A2, SLC60A2-DT, SLC67A2,
SLC7A2, SLC9A1, SLC9A6, SLC9B1, SLCO2B1, SLF1, SLIRP, SLIRP-OT1, SLMAP, SLPI, SLTM, SLX4IP, SMAD3-AS1, SMAD7, SMAGP, SMARCA2, SMARCAD1, SMARCAD1-DT, SMARCAL1, SMARCC1, SMARCC2, SMARCD2, SMC2, SMC3, SMCO4,
SMCR8, SMG1, SMG1P3, SMG5, SMG7, SMG7-AS1, SMG8, SMG9, SMIM12, SMIM13, SMIM15, SMIM2-AS1, SMIM20, SMIM26, SMIM30, SMIM31, SMIM7, SMNDC1, SMPD3, SMPD4, SMPD4BP, SMPD4P1, SMU1, SMUG1, SMYD5,
SNAP23, SNAPC1, SNAPC3, SNAPC5, SNCAIP-AS3, SND1, SNF8, SNHG10, SNHG11, SNHG16, SNHG17, SNHG19, SNHG20, SNHG21, SNHG25, SNHG29, SNHG32, SNHG33, SNIP1, SNORA13, SNORA14B, SNORA21, SNORA50C, SNORA60, SNORA78,
SNORD104, SNORD118, SNORD12C, SNORD13, SNORD15A, SNORD42B, SNORD43, SNORD46, SNORD48, SNORD54, SNORD55, SNORD58B, SNORD60, SNORD95, SNRNP200, SNRNP35, SNRNP40, SNRPA1, SNRPB2, SNRPC, SNRPD1, SNRPD2, SNRPD3, SNRPE, SNRPG,
SNU13, SNW1, SNX1, SNX10-AS1, SNX11, SNX12, SNX13, SNX14, SNX15, SNX16, SNX17, SNX27, SNX29, SNX3, SNX5, SNX6, SNX8, SOCS4, SOCS7, SOD2, SON, SORD2P, SORL1, SOS1, SOX12,
SOX2-OT, SOX6, SP2, SP8, SPA17, SPACA5, SPAG16, SPAG4, SPAG7, SPAST, SPATA17, SPATA2, SPATA24, SPATA41, SPATA7, SPATS2L, SPC25, SPCS2, SPDL1, SPEF1, SPHK1, SPHK2, SPNS1, SPOCD1, SPOP,
SPPL2A, SPPL3, SPRED2, SPRING1, SPRTN, SPRY4, SPRYD3, SPSB3, SPTBN4, SPTLC1, SPTLC2, SPTY2D1, SRA1, SRCAP, SREBF2, SREK1, SREK1IP1, SRFBP1, SRGAP3, SRI, SRP19, SRP54, SRP72, SRPRA, SRPRB,
SRRM1, SRRM2, SRRM5, SRRT, SRSF10, SRSF11, SRSF2, SRSF3, SRSF5, SRSF7, SSBP1, SSBP2, SSR1, SSR2, SSR3, SSTR5, SSTR5-AS1, SSU72, SSU72-AS1, ST13, ST20, ST20-MTHFS, ST3GAL2, ST3GAL3, ST7-OT4,
STAG3L4, STAG3L5P, STAM, STAM-DT, STAM2, STAMBP, STAP2, STARD10, STARD3NL, STARD4, STARD4-AS1, STAT2, STAT3, STAT6, STAU1, STAU2, STIL, STIM2, STIM2-AS1, STING1, STIP1, STK16, STK35, STK36, STK4,
STK4-DT, STK40, STMN3, STN1, STOML2, STPG1, STPG2, STRADB, STRAP, STRIP1, STRIP2, STRN, STT3B, STX10, STX18, STX18-AS1, STX3, STX4, STX8, STXBP1, STXBP3, STXBP4, STYK1, STYX, STYXL1,
SUB1, SUCLG1, SUCLG2, SUCLG2-DT, SUCO, SUGCT, SUGP1, SUGT1, SUGT1-DT, SUGT1P3, SUMF2, SUMO1, SUN1, SUPT16H, SUPT3H, SUPT5H, SUPT6H, SUPT7L, SUPV3L1, SURF6, SUV39H2, SWSAP1, SWT1, SYAP1, SYF2,
SYMPK, SYNCRIP, SYNJ2BP, SYNJ2BP-COX16, SYS1, SYS1-DBNDD2, SYT8, SYVN1, SZT2, TAB3, TACC2, TACC3, TACO1, TADA1, TADA3, TAF10, TAF11, TAF13, TAF15, TAF1A, TAF1A-AS1, TAF1C, TAF2, TAF5, TAF7,
TAF8, TAF9, TAFA2, TAFAZZIN, TAGLN2, TAMM41, TANC1, TANK, TAPT1, TARBP2, TARDBP, TARS1, TARS2, TASOR2, TATDN1, TAX1BP1-AS1, TBC1D1, TBC1D15, TBC1D2, TBC1D22A, TBC1D22B, TBC1D25, TBC1D32, TBC1D4, TBC1D8B,
TBCC, TBCCD1, TBCK, TBL1X, TBL3, TBP, TBPL1, TBX3, TBX6, TCEA1, TCEANC2, TCERG1, TCF12, TCF3, TCHP, TCP1, TCP11L1, TCP11L2, TCTA, TCTN3, TDG, TDP2, TDRD3, TEAD4, TECPR1,
TEDC1, TEFM, Telomerase-vert, TENT2, TEP1, TEPSIN, TERC, TERF2, TESK2, TEX14, TFAM, TFAP2A, TFCP2, TFDP1, TFEB, TFG, TFIP11, TFIP11-DT, TFPT, TFRC, TGDS, TGIF1, TGOLN2, THADA, THAP1,
THAP11, THAP6, THAP7, THAP7-AS1, THAP8, THAP9, THAP9-AS1, THBS3, THEM4, THG1L, THNSL1, THOC1, THOC2, THOC5, THOC6, THRAP3, THRB, THTPA, THUMPD1, THUMPD3, THUMPD3-AS1, THYN1, TIA1, TIAL1, TICRR,
TIFA, TIGD4, TIMM10, TIMM10B, TIMM13, TIMM17A, TIMM21, TIMM22, TIMM23B, TIMM29, TIMM50, TIMM8B, TIMMDC1, TINF2, TIPARP, TIPIN, TIPRL, TIRAP-AS1, TJP1, TJP2, TJP3, TLCD1, TLCD2, TLCD3B, TLE3,
TLE4, TLN1, TLN2, TM2D1, TM2D3, TM7SF2, TM7SF3, TM9SF2, TM9SF4, TMA16, TMA7, TMBIM1, TMBIM4, TMC1, TMCC2, TMCC3, TMED10, TMED2, TMED4, TMED5, TMED7, TMED7-TICAM2, TMEM101, TMEM102, TMEM106C,
TMEM109, TMEM109-DT, TMEM115, TMEM116, TMEM120B, TMEM125, TMEM126A, TMEM126B, TMEM127, TMEM129, TMEM14C, TMEM160, TMEM161A, TMEM161B, TMEM161B-DT, TMEM165, TMEM167A, TMEM167B, TMEM167B-DT, TMEM177, TMEM179B, TMEM183A, TMEM184A, TMEM184C, TMEM186,
TMEM198B, TMEM208, TMEM209, TMEM217, TMEM218, TMEM219, TMEM223, TMEM230, TMEM234, TMEM243, TMEM245, TMEM248, TMEM258, TMEM260, TMEM267, TMEM272, TMEM30A-DT, TMEM33, TMEM38A, TMEM38B, TMEM39A, TMEM41A, TMEM41B, TMEM43, TMEM52,
TMEM53, TMEM59, TMEM62, TMEM68, TMEM69, TMEM70, TMEM79, TMEM82, TMEM87A, TMEM94, TMF1, TMOD3, TMPO, TMPRSS4, TMTC3, TMUB1, TMUB2, TMX1, TMX3, TNFAIP1, TNFRSF10A, TNFRSF10A-DT, TNFRSF1A, TNKS, TNPO2,
TNPO3, TOB1, TOB1-AS1, TOB2, TOGARAM1, TOLLIP, TOMM20, TOMM22, TOMM34, TOMM40L, TOMM5, TOMM6, TOMM7, TOMM70, TOP2A, TOP2B, TOP3A, TOP3B, TOPORS, TOR1AIP1, TOR1AIP2, TOR4A, TOX4, TP53, TP53BP1,
TP53I3, TP53RK, TPD52L1, TPD52L2, TPGS1, TPGS2, TPI1P2, TPM3, TPP2, TPR, TPRG1, TPRKB, TPRXL, TPX2, TRA2A, TRAF4, TRAF6, TRAF7, TRAFD1, TRAK1, TRAK2, TRAM2-AS1, TRAPPC1, TRAPPC4, TRAPPC6A,
TRAPPC8, TRCR1, TRIAP1, TRIB1, TRIM2, TRIM21, TRIM25, TRIM26, TRIM27, TRIM28, TRIM29, TRIM31, TRIM35, TRIM37, TRIM4, TRIM41, TRIM46, TRIM47, TRIM5, TRIM59, TRIP10, TRIP12, TRIP4, TRIT1, TRMT1,
TRMT10A, TRMT10B, TRMT10C, TRMT11, TRMT13, TRMT1L, TRMT5, TRMT6, TRMT61B, TRPM7, TRUB1, TRUB2, TSACC, TSC1, TSC2, TSC22D4, TSEN2, TSFM, TSG101, TSGA10, TSLIG1, TSLIG2, TSLIG3B, TSN, TSNAX,
TSNAX-DISC1, TSNAX-DT, TSNAXIP1, TSPAN13, TSPAN8, TSR1, TSSC4, TSSK6, TSTD2, TTBK1, TTBK2, TTC1, TTC13, TTC14, TTC14-DT, TTC16, TTC17, TTC21A, TTC21B, TTC22, TTC23, TTC31, TTC32, TTC33, TTC4,
TTC5, TTC7A, TTC9C, TTF1, TTI1, TTI2, TTK, TTLL11, TTLL5, TUBB2B, TUBB4B, TUBD1, TUBGCP6, TUFM, TULP3, TUT1, TVP23B, TWSG1, TXN, TXN2, TXNDC17, TXNDC9, TXNIP, TXNL1, TXNL4B,
TXNRD1, TYK2, TYSND1, TYW1, TYW1B, TYW2, TYW3, TYW5, TZMP1, U2AF2, U2SURP, U2SURP-AS1, U47924.1, UACA, UBA1, UBA52, UBAC1, UBAC2, UBAP1, UBAP2, UBAP2L, UBB, UBC, UBE2B, UBE2D3,
UBE2D4, UBE2H, UBE2I, UBE2M, UBE2Q1, UBE2Q2P1, UBE2S, UBE2T, UBE2V1, UBE2W, UBE2Z, UBE3B, UBE4A, UBE4B, UBFD1, UBIAD1, UBL3, UBL5, UBL7, UBL7-DT, UBLCP1, UBN2, UBP1, UBQLN1, UBQLN1-AS1,
UBQLN4, UBR1, UBR2, UBR4, UBR7, UBXN1, UBXN4, UBXN8, UCHL3, UCHL5, UEVLD, UFC1, UFD1, UFL1, UFSP1, UFSP2, UGDH, UGDH-AS1, UGGT1, ULBP2, ULK3, ULK4, UMAD1, UMPS, UNC45A,
UNC50, UNC5B-AS1, UNK, UPF2, UQCC1, UQCC2, UQCC4, UQCC6, UQCR10, UQCR11, UQCRC1, UQCRC2, UQCRH, UQCRQ, URB2, URM1, UROD, UROS, USE1, USF1, USF3, USP13, USP15, USP16, USP28,
USP3, USP3-AS1, USP30, USP35, USP36, USP40, USP42, USP43, USP47, USP48, USP5, USP53, USP8, UTP11, UTP15, UTP18, UTP20, UTP25, UTP3, UTP6, UTRN, UXT, VAMP1, VAMP4, VAMP7,
VAMP8, VAPA, VARS2, VASP, VAV1, VCP, VCPIP1, VEZF1, VEZT, VILL, VIPAS39, VIRMA, VIRMA-DT, VKORC1, VMA12, VMAC, VMP1, VPS11, VPS25, VPS26B, VPS26C, VPS29, VPS33A, VPS33B, VPS33B-DT,
VPS35L, VPS37A, VPS39, VPS41, VPS4B, VPS50, VPS51, VPS72, VRK1, VRK2, VRK3, VRTN, VTA1, VTI1B, VTRNA1-1, VTRNA1-2, VWA7, VXN, WAC, WARS2, WARS2-AS1, WASF2, WASHC4, WBP2, WDCP,
WDFY2, WDFY3, WDFY3-AS2, WDHD1, WDPCP, WDR11, WDR11-DT, WDR12, WDR26, WDR27, WDR3, WDR37, WDR4, WDR43, WDR45, WDR46, WDR48, WDR53, WDR55, WDR59, WDR5B, WDR5B-DT, WDR6, WDR62, WDR7,
WDR70, WDR74, WDR75, WDR81, WDR82, WDR83, WDR83OS, WDR87, WDR89, WDSUB1, WEE2-AS1, WFDC3, WHAMM, WIPI2, WNK1, WNK4, WRAP53, WSB2, WTAP, WWOX, XAB2, XKR6, XKR9, XNDC1N, XPC,
XPNPEP3, XPO1, XPO6, XRCC4, XRCC5, XRCC6, XRN2, XRRA1, YAE1, YAE1-DT, YAP1, YARS1, YBEY, YBX1, YBX3, YEATS4, YIPF2, YIPF3, YIPF4, YIPF5, YIPF6, YJU2, YJU2B, YKT6, YME1L1,
YOD1, YPEL5, YTHDC1, YTHDC2, YTHDF3, YWHAE, YWHAG, YWHAZ, YY1AP1, Y_RNA, Z82244.2, Z97198.1, Z98752.4, Z98884.1, Z99572.1, ZAR1L, ZBED11, ZBED5, ZBED5-AS1, ZBED6, ZBED8, ZBED8L, ZBTB11, ZBTB14, ZBTB17,
ZBTB21, ZBTB22, ZBTB26, ZBTB3, ZBTB35, ZBTB37, ZBTB4, ZBTB41, ZBTB43, ZBTB45, ZBTB49, ZBTB6, ZBTB7C, ZBTB9, ZC3H10, ZC3H11A, ZC3H13, ZC3H15, ZC3H7A, ZC3HAV1, ZC3HC1, ZCCHC17, ZCCHC4, ZCCHC7, ZCCHC8,
ZCCHC9, ZDHHC17, ZDHHC4, ZDHHC5, ZDHHC7, ZFAND2B, ZFAND3, ZFAND3-DT, ZFAND5, ZFAS1, ZFHX2, ZFP30, ZFP36L1, ZFP37, ZFP91, ZFPL1, ZFYVE1, ZFYVE16, ZFYVE19, ZFYVE26, ZFYVE27, ZFYVE28, ZGRF1, ZKSCAN2, ZKSCAN5,
ZKSCAN8, ZMAT2, ZMAT5, ZMPSTE24, ZMYM1, ZMYM6, ZNF10, ZNF12, ZNF121, ZNF133, ZNF136, ZNF138, ZNF14, ZNF143, ZNF143-AS1, ZNF146, ZNF165, ZNF169, ZNF17, ZNF174, ZNF18, ZNF181, ZNF182, ZNF184, ZNF189,
ZNF19, ZNF195, ZNF2, ZNF207, ZNF212, ZNF213, ZNF213-AS1, ZNF219, ZNF224, ZNF225, ZNF225-AS1, ZNF226, ZNF227, ZNF230, ZNF230-DT, ZNF239, ZNF24, ZNF248, ZNF25, ZNF25-DT, ZNF250, ZNF252P, ZNF26, ZNF260, ZNF263,
ZNF266, ZNF271P, ZNF274, ZNF277, ZNF280D, ZNF282, ZNF283, ZNF286A, ZNF292, ZNF3, ZNF302, ZNF324, ZNF326, ZNF335, ZNF337, ZNF33B, ZNF341-AS1, ZNF35, ZNF354A, ZNF354B, ZNF37A, ZNF383, ZNF384, ZNF391, ZNF394,
ZNF397, ZNF398, ZNF408, ZNF410, ZNF417, ZNF426, ZNF426-DT, ZNF428, ZNF431, ZNF436, ZNF436-AS1, ZNF444, ZNF446, ZNF45, ZNF451, ZNF460, ZNF460-AS1, ZNF473, ZNF484, ZNF485, ZNF490, ZNF500, ZNF501, ZNF502, ZNF510,
ZNF512, ZNF514, ZNF518A, ZNF524, ZNF526, ZNF529, ZNF529-AS1, ZNF546, ZNF551, ZNF552, ZNF555, ZNF557, ZNF561, ZNF561-AS1, ZNF562, ZNF565, ZNF566, ZNF569, ZNF56P, ZNF570, ZNF572, ZNF574, ZNF576, ZNF581, ZNF582,
ZNF582-DT, ZNF584, ZNF585B, ZNF586, ZNF587, ZNF587B, ZNF589, ZNF594, ZNF594-DT, ZNF596, ZNF599, ZNF614, ZNF615, ZNF620, ZNF621, ZNF628, ZNF629, ZNF644, ZNF646, ZNF649, ZNF653, ZNF654, ZNF668, ZNF669, ZNF672,
ZNF674, ZNF674-AS1, ZNF684, ZNF687, ZNF688, ZNF689, ZNF691, ZNF691-DT, ZNF695, ZNF701, ZNF708, ZNF714, ZNF721, ZNF74, ZNF740, ZNF747, ZNF747-DT, ZNF749, ZNF76, ZNF764, ZNF770, ZNF774, ZNF775, ZNF776, ZNF778,
ZNF778-DT, ZNF780B, ZNF785, ZNF786, ZNF79, ZNF790, ZNF791, ZNF805, ZNF81, ZNF818P, ZNF823, ZNF829, ZNF830, ZNF837, ZNF843, ZNF860, ZNF862, ZNF891, ZNF892, ZNF92, ZNFX1, ZNHIT1, ZNHIT2, ZNHIT3, ZNRF2,
ZRANB2, ZRANB2-DT, ZRANB3, ZSCAN2, ZSCAN20, ZSCAN21, ZSCAN22, ZSCAN25, ZSCAN26, ZSCAN30, ZSCAN32, ZSCAN5A, ZSCAN5A-AS1, ZSCAN9, ZSWIM1, ZSWIM8, ZSWIM9, ZUP1, ZW10, ZWINT, ZZEF1, ZZZ3
